Gene set: protein homodimerization activity
Species: Homo sapiens
Database: Harmonizome dataset GO Molecular Function Annotations 2025
Description: Interacting selectively and non-covalently with an identical protein to form a homodimer. (Gene Ontology, GO_0042803)
Link: http://amigo.geneontology.org/amigo/term/GO:0042803
Set type: molecular function
Association: gene-molecular function associations from curated gene annotations
Measurement: association by literature curation

Genes (681):
TXNRD2, RASIP1, TRIM5, PHB2, APPL1, SRGAP2, CENPF, IDE, XPNPEP1, GYG1, TPD52L1, SLC25A14, TERF2, GALM, ACOX1, SFPQ, NAGA, SEPTIN12, ADIPOQ, TLR9, PYCARD, CRYM, TCF7L1, MKLN1, VEGFA,
GBP4, BHLHE40, TNNI3, CEACAM5, HPS4, CBY1, ABCB7, CACYBP, BMPR1A, IKBKB, FZD9, BNIP3, PDCD10, CIDEA, PAFAH1B2, WHR1, VIL1, RNF8, RAP1GAP, ADAM10, DEFA4, PHETA2, TARBP2, GALE, SYNDIG1,
ATG7, S100A1, WARS1, SDCBP2, BLOC1S6, DGCR8, GRHL1, PPCS, S100A5, BOK, ZHX2, CDSN, CHKA, CRYAB, UBA5, NPM1, SOHLH1, MYOD1, YARS2, GBP5, MFF, GSTM3, HMOX1, S100Z, TP53BP2,
TM4SF19, NR6A1, UGT1A3, JCHAIN, MAPK4, GLIPR2, WRN, ATF3, DSCAML1, FCER1G, SLC8B1, RPE, SOD1, UGT1A7, ERBB4, CHMP4B, CEP131, DAXX, MID2, KHK, GIMAP7, UXS1, IKBKG, GTF2A2, ACTN1,
KLRF2, CARNMT1, CISD2, AXIN1, ZDHHC3, NAA60, CITED1, RABL3, MIGA1, HSD11B1, LPL, RAB11FIP2, SPPL2C, HTN3, NACC2, CAV2, CRYL1, PRMT2, SLC51A, ATP2A1, ADRA2A, TGFB2, ACOD1, HSPB8, ABCD2,
ACSL6, TREX2, RAB11FIP3, PHETA1, NQO2, MYOM1, KMT2A, SMCHD1, KLHL7, PRTFDC1, SYT6, TRPC6, UGT1A4, ERN1, MSH3, ABCG1, LYRM4, FBLN5, RIPK1, GSTM2, RTN4, IRAK2, HSPB6, APP, TENM4,
IRAK1, QTRT2, VPS4B, LOC102724560, ZNF365, PARP1, BCL11A, KNSTRN, FICD, EXT1, HIP1R, FUT9, CD4, PIP4K2B, TOX3, ACOX2, CGAS, DUSP29, SPPL3, SNRPC, CARS1, S100P, APOE, MZF1, DDIT3,
RELA, IL17D, CADM1, MSH2, RRAGA, CIB2, CASQ2, ALDH3A2, HM13, MIXL1, NOG, CCL5, ANO1, PDGFB, CREB3L3, GSTM1, NANOS2, KYNU, ADD2, PLN, DNTTIP1, SLC4A1, EIF2AK1, NR0B2, TENM2,
TFAP4, SRGAP2C, MAD2L1, ERCC5, MVD, NPRL3, SEC14L2, CARD8, BST2, B2M, SBDS, CEBPB, DNM1, GCH1, GSTA4, FMR1, DEFA6, ENO1, TPD52L2, TSG101, PARK7, TPD52, CER1, RBPMS, CD247,
CCDC66, INPP5F, EPHX2, TP53I3, NLGN4X, HOOK1, STARD3NL, IRAK3, ENDOG, SLC25A21, STAT5B, BIRC5, TRIM8, GCA, GZMA, PLEK, DPYD, SERPINF2, NRF1, CHMP1A, CAMK2G, SEPHS1, NR4A3, SLC30A8, BLTP3B,
ISCU, ENG, PECAM1, HIF1AN, NR2F2, CSF1R, TRIM9, MUC13, PON3, MORC2, CLN6, PDXK, PML, PEX7, BARD1, NUDT16L1, GLCE, CPOX, CISD1, ABCG4, GDNF, STK26, DST, GDF15, STK25,
MYOM3, HSP90AB1, SARS1, VAPB, ZHX3, GGCT, PRPS1L1, SRMS, FLT4, PTPRU, SNX2, S100A11, BAK1, TPST1, AHR, PADI2, FLNA, MAP3K12, APOA4, TXN2, CARD9, DAND5, HARS1, XPNPEP3, BLM,
GHR, LHPP, RACK1, CRPPA, AIMP1, BANF1, BAX, ACVR1, SH3GLB1, MECOM, COL9A3, PDCD6, DCLRE1B, CAMK2D, PDGFA, IZUMO1, PDK2, ABCD3, RBM11, CLTRN, CAMK2A, TPST2, DNM1L, GREM1, COL9A1,
CEP57, KCNN4, IL17F, FECH, SOX6, SLC25A27, APOA1, TARS2, RBM44, GNPTG, UPB1, S100A13, MMACHC, COMMD1, HHEX, RAG1, CSF1, CANT1, ZBTB16, ALDH1A3, NUDT21, GSTM4, GADD45A, AOC1, APPL2,
HMGCS1, ABCD1, CREB3L4, HAND2, STK4, PTPRA, ZBTB38, ZNF397, HPGDS, PRDM9, DGKD, NTRK1, UGT1A1, PRPS2, PAPSS1, TFRC, STUB1, XCL1, NAT8, TMEM192, NLRC4, JUP, CIP2A, PGRMC1, UCP2,
GEN1, PIP4K2A, ZNF318, CST7, MMP12, UGT1A6, AADAT, POU3F3, CHRFAM7A, LILRB2, MTHFD1L, PRKRA, EXD1, TPM4, DEFA3, PKM, SLK, XDH, PON2, MIA3, ASMT, SPPL2A, DPP4, PANK3, SFTPA2,
ST3GAL2, MMAA, ZDHHC2, STC2, AGXT, TPR, MGAT4A, TERT, DNAAF19, IKZF3, MAP3K21, APOA2, MAP3K13, ANG, FLRT3, ARMCX5-GPRASP2, ECT2, CYP2R1, S100A6, DARS2, ABCB10, RBPMS2, XPA, ECE1, SNF8,
FGFR2, ACP3, PON1, GLDC, COL2A1, PRKD2, SCO2, RCHY1, SYNE1, KARS1, HVCN1, GLMN, ADRB3, SHMT1, GUCY2D, GSTZ1, GBP2, ZNF174, PDGFRA, DGAT2, SETMAR, SNX6, ELAVL1, TIMM10, UGT1A8,
ZBTB1, MPG, RDH5, MTCL1, NRBP1, GRM6, TERF1, PAFAH1B3, SIRT6, PEX11B, TPM1, PSMF1, NECTIN3, NECTIN1, MOGAT2, TPM2, NHLRC1, PITX2, S100A10, NTRK2, CALCOCO2, OXA1L, AMBP, ALS2, CLEC2A,
GLB1, FBXO4, MAP3K9, FOXP3, EXD2, KIT, ZNF396, DROSHA, PDGFC, TOP2A, ADD1, PTH1R, MAP3K10, STING1, IRF3, CORO1A, TENM1, SSBP1, SP100, RNF40, EEA1, HSD17B1, NOD1, MYO9B, FOXP2,
THBS1, IZUMO3, IL6R, PSPH, LRP6, MSH6, LILRB1, LRRFIP1, CEBPA, NR0B1, PSMD7, PNPO, CADM3, NUDT5, ACTN4, GRHPR, ADRB2, HNF1B, AMHR2, FXR1, TYR, AKT1, CHUK, CPQ, MAP3K5,
NAALADL1, TENM3, TESC, LDB2, ACHE, MTUS2, GRID1, PDLIM4, IMPA1, PAXX, SLC11A1, USF1, THAP1, INHBB, EXT2, PRNP, ATL1, NPC1L1, JAML, TYW5, FXR2, DCK, ATIC, PRMT8, IDH1,
COL9A2, RAB11FIP4, MLXIPL, FMNL1-AS1, KIF20B, TYROBP, CCDC169-SOHLH2, BNIP3L, RUNX1, EFEMP2, CAMK2B, KYAT1, ADA2, COQ9, ZBTB7B, HSP90AA1, RABEP1, CASR, PANK1, SMIM1, MAP3K11, WDR54, NADK2, QTRT1, TBX1,
TRNT1, HIP1, CEP135, SLC39A13, CDADC1, C16orf89, MYH9, MTMR1, MFSD1, CEP43, ABCB9, USF2, TYRP1, STAT3, STK10, S100B, SNX1, SCARB2, NEUROG1, CHMP4C, DEFA5, STAT1, SNX9, CR2, ABCG2,
ADCY8, SLC5A5, NECTIN2, GBP1, HSPB1, AOX1, SRF, CNOT9, NUDT16, SMAD3, PEX11A, SLC33A1, TSC2, CLCN1, UGT1A10, ZBTB4, TPI1, FGFR1, TBC1D22A, CDA, SRR, SMAD4, MTPAP, HSD17B4, SLIT2,
HOGA1, HPD, UBL4A, NFS1, FZD4, BHLHE41, PDCD6IP, PLD6, KCNH2, SDIM1, HNF1A, TIMM9, STARD3, EPRS1, TKT, KCNN2, CEACAM1, MIGA2, F11R, ENPP1, MMUT, VAPA, MGLL, ST6GAL1, SPPL2B,
TPPP, DAB2IP, DAPK3, CUBN, LOC102724023, PTPRT, TMEM266, LRRK2, RIPK2, CHEK2, SUPV3L1, DPY30, ACOT7, ADRA2C, LCT, TBX18, NDP, UGT1A9, IMPA2, PDE2A, TTR, HLA-G, TRIM37, VPS25, MASP1,
TFAP2B, GLYAT, GOLGA8B, HRNR, CCDC88A, SLC26A5
